Organism: Homo sapiens
Source: miEAA, miRTarBase mature

microRNAs (21):
hsa-miR-33b-3p hsa-miR-519e-3p hsa-miR-3692-5p hsa-miR-148b-3p hsa-miR-6131 hsa-miR-133a-5p hsa-miR-3127-5p hsa-miR-4763-5p hsa-miR-550a-5p hsa-miR-4276 hsa-miR-515-3p hsa-miR-148a-3p hsa-miR-550a-3-5p hsa-miR-152-3p hsa-miR-3918 hsa-miR-1271-3p hsa-miR-370-3p hsa-miR-138-5p hsa-miR-6893-3p hsa-miR-409-3p hsa-miR-6894-3p

microRNA set: MYO3A
